# CCT6B

Organism: Homo sapiens
Source: Harmonizome dataset Pathway Commons Protein-Protein Interactions
Set type: interacting protein
Association: protein-protein associations from low-throughput or high-throughput protein-protein interaction data
Measurement: association by data aggregation

chaperonin containing TCP1, subunit 6B (zeta 2). This gene encodes a molecular chaperone that is a member of the chaperonin-containing TCP1 complex (CCT), also known as the TCP1 ring complex (TRiC). This complex consists of two identical stacked rings, each containing eight different proteins. Unfolded polypeptides enter the central cavity of the complex and are folded in an ATP-dependent manner. The complex folds various proteins, including actin and tubulin. Alternative splicing results in multiple transcript variants. [provided by RefSeq, Feb 2015] (NCBI Entrez Gene Database, 10693)

Genes (47):
CUL2 MOB4 ARF1 HNF4A STRIP1 PPP2R2D STRN CTTNBP2NL PFDN5 CTTNBP2 PDCD5 CCDC8 STRIP2 TAF1 CUL7 UBC CUL1 STRN3 PPP2CA TRIP13 STK24 SKP1 CCT4 STK25 EEF1AKMT3
CCT8 FBXW8 PDCD10 EIF4B SLMAP UBASH3B SIKE1 FAM86B2 PPP2R1B METTL18 TCP1 STRN4 OBSL1 CCT7 VBP1 PAXIP1 CCT3 CCT5 CCT6A FGFR1OP2 PPP2R1A CCT2

Link: http://www.ncbi.nlm.nih.gov/gene/10693
